butyryl-CoA catabolic process
Sus scrofa, Gene Ontology annotations

The chemical reactions a resulting in the resulting in the breakdown of butyryl-CoA.

Identifier: GO:0044580
Synonyms: butyryl-CoA catabolism
Parent terms: is a fatty-acyl-CoA catabolic process
Aspect: biological process
Evidence codes: IEA electronic annotation

Genes annotated directly (3):
- NUDT19 (nudix hydrolase 19): involved in, IEA
- NUDT7 (nudix hydrolase 7): involved in, IEA
- NUDT8 (nudix hydrolase 8): involved in, IEA
